superoxide anion generation
Aspergillus nidulans FGSC A4, Gene Ontology annotations

The enzymatic generation of superoxide, the superoxide anion O2- (superoxide free radical), or any compound containing this species, by a cell in response to environmental stress, thereby mediating the activation of various stress-inducible signaling pathways.

Identifier: GO:0042554
Synonyms: superoxide release
Parent terms: is a superoxide metabolic process
Aspect: biological process
Evidence codes: IBA biological aspect of ancestor

Genes annotated directly (1):
- ANIA_05457 (protein noxA): involved in, IBA
